# structural constituent of nuclear pore

Organism: Bos taurus
Source: Gene Ontology annotations
Aspect: molecular function
Evidence codes: IBA biological aspect of ancestor; IEA electronic annotation; ISS sequence or structural similarity

The action of a molecule that contributes to the structural integrity of the nuclear pore complex, a protein-lined channel in the nuclear envelope that allows the transfer of macromolecules.

Genes annotated directly (8):
- NUP153 (nucleoporin 153): enables, IBA; IEA
- NUP160 (nucleoporin 160): enables, IBA
- NUP205 (nucleoporin 205): enables, IBA; IEA
- NUP214 (nucleoporin 214): enables, IBA; IEA
- NUP85 (nucleoporin 85): enables, IBA
- NUP93 (nucleoporin 93): enables, IEA; ISS; IBA
- NUTF2 (nuclear transport factor 2): enables, ISS
- POM121C (POM121 transmembrane nucleoporin C): enables, IBA

Genes annotated directly: enables, IEA (7):
NUP88, A0AAA9RWW7, NDC1, NUP188, NUP35, NUP58, TPR

Genes annotated directly: enables, IEA; IBA (5):
NUP107, NUP98, NUP155, NUP133, NUP62

Identifier: GO:0017056
Synonyms: nucleocytoplasmic transporter activity
Parent terms: is a structural molecule activity
